Organism: Homo sapiens
Source: miEAA, NPInter precursor

microRNAs (1):
hsa-mir-150

microRNA set: RP11-334E6.10
